inviable cell population
Schizosaccharomyces pombe, PomBase single-locus phenotype annotations

A cell population phenotype in which none of the cells in the population are viable.

Identifier: FYPO:0002059
Synonyms: lethal in cell population
Parent terms: is a cell population viability
Child terms with annotated genes: inviable vegetative cell population (1519); inviable spore population (35)
Further genes annotated only to more specific terms: 1515

Genes whose perturbation gives this phenotype (22):
- apc13 (anaphase-promoting complex TPR lobe accessory factor Apc13): apc13delta (deletion, cell growth assay) PMID:16169489
- cdc15 (F-BAR domain protein Cdc15): cdc15-delta1-700 (partial_amino_acid_deletion, Not assayed or wild type, cell growth assay) PMID:31509478; cdc15-Cterm (partial_amino_acid_deletion, Not assayed or wild type, cell growth assay) PMID:26702831; cdc15-imp2(IDR) (fusion_or_chimera, Not assayed or wild type, cell growth assay) PMID:31509478; 2 more
- cdc42 (Rho family GTPase Cdc42): cdc42-mCherrySW-3ritC (fusion_or_chimera, Not assayed or wild type, cell growth assay) PMID:39333500
- dis3 (3'-5' exoribonuclease subunit Dis3): dis3::LEU2 (disruption, Null, cell growth assay) PMID:1944266
- gem6 (SMN complex subunit Gem6): gem6delta (deletion, cell growth assay) PMID:33754639
- gem7 (protein Gem7): gem7delta (deletion, cell growth assay) PMID:33754639
- gem8 (protein gem8): gem8delta (deletion, cell growth assay) PMID:33754639
- hal3 (thymidylate synthase): hal3delta (deletion, cell growth assay) PMID:23962284
- lsd2 (histone demethylase SWIRM2): lsd2delta (deletion, cell growth assay) PMID:17440621
- mal3 (microtubule-binding protein Mal3): mal3-Q89R (amino_acid_mutation, Not assayed or wild type, cell growth assay) PMID:30973898
- mis16 (histone H4 chaperone, CENP-A recruiting complex CENP-A chaperone Mis16): mis16delta (deletion, cell growth assay) PMID:22771823
- mog1 (Ran GTPase-binding protein Mog1): mog1delta (deletion, cell growth assay) PMID:11686304; mog1::ura4 (disruption, Null, cell growth assay) PMID:11290708
- nse3 (Smc5-6 complex non-SMC MAGE family subunit Nse3): nse3-R261E (amino_acid_mutation, Not assayed or wild type, cell growth assay) PMID:26446992
- pcn1 (DNA polymerase delta processivity factor): HA-ubi1-pcn1-K164R (fusion_or_chimera, Knockdown, cell growth assay) PMID:20452294; HA-ubi1-L-pcn1 (fusion_or_chimera, Knockdown, cell growth assay) PMID:20452294; HA-ubi1-pcn1 (fusion_or_chimera, Knockdown, cell growth assay) PMID:20452294
- prp45 (mRNA splicing protein Prp45): prp45delta (deletion, cell growth assay) PMID:11414703
- rna14 (cleavage and polyadenylation specificity factor complex subunit Rna14): rna14::disruption (disruption, Null, Other) PMID:26581324
- sld3 (DNA replication pre-initiation complex subunit Sld3): sld3delta (deletion, cell growth assay) PMID:12006645
- slu7 (splicing factor Slu7): slu7delta (deletion, cell growth assay) PMID:23754748; slu7-1 (amino_acid_mutation, Not assayed or wild type, cell growth assay) PMID:23754748
- smc5 (Smc5-6 complex SMC P-loop ATPase subunit Smc5): smc5-S610G (amino_acid_mutation, Not assayed or wild type, cell growth assay) PMID:28134253
- smn1 (SMN complex subunit Smn1/Gem1): smn1delta (deletion, cell growth assay) PMID:10749974
- spl1 (tRNA-Pro): spl1delta (deletion, cell growth assay) PMID:19636559
- ufe1 (SNARE protein Ufe1): ufe1delta (deletion, cell growth assay) PMID:16169489
